Organism: Homo sapiens
Source: Harmonizome dataset DISEASES Text-mining Gene-Disease Association Evidence Scores
Set type: disease
Association: gene-disease associations from automated text-mining of biomedical literature
Measurement: association by text-mining

Genes (441):
INS GCG DPP4 INSR POMC LEP ABCC8 IGF1 SST PPY KCNJ11 GCK GHRH G6PC1 GLUD1 IRS1 GIP IGFBP1 IGF2 SHBG CRH GLP1R TRH IGFBP3 NPY
PRL HADHA GAST GH1 HADH GHRL IAPP LPL SLC2A2 PYGL GNRH1 PYGB HK1 LEPR PYGM AKT1 ACADVL IRS2 PPARG GLS2 SULT2A1 HMGCL ALB SERPINE1 PC
HBA1 HBA2 SREBF1 SLC2A1 AVP AGL FBP1 APOB GCGR SLC37A4 FFAR1 ACE PPARA MC4R SLC16A1 IGFBP2 UCP2 RETN CPT1A TNF REN FASN FOXO1 HNF4A KCNJ12
SLC16A7 GAL SLC5A2 GYS2 NPS MUL1 CRP CPT2 UCP1 DLL1 FOS IL6 NR3C1 PFKM MEN1 GHR GCKR CCK SLC25A20 GOT2 MTOR MC3R GK ACADS AGRP
PTPN1 HK2 HCRT PRG4 MLX HNF1A CSH2 CSH1 COG2 CYP2C9 PLG NOS3 LIPE KCNJ8 ETFDH IGF1R ALMS1 GOT1 F2 SLC22A5 GPR83 PCK1 ACADM MPI ADRB3
COASY DNAH8 MC2R SOCS3 SCD ADIPOR1 MLYCD UCP3 DBH PCK2 GPR119 FGF21 CORT APOA1 PKLR TH ACLY AKT2 CHGA CALCA ZDHHC23 PER2 PYY IDE FOXM1
CDKN1C OXCT1 PPARGC1A PKM PTH ALDOB HAND2 PER1 DPP9 DECR1 PDX1 PNMT VIP SOD2 GPR142 EDN1 ACAT2 AGT PHKG2 SMUG1 PHKB GPX1 DPP8 GGT1 GIPR
F7 ALPG ALPP ALPL GHSR CD36 G6PD PPIG STAP2 RPS6KB1 LHX4 GRP PLAT ATIC SLC25A13 ADIPOR2 MLN ICAM1 GPX5 DGUOK SLC2A4 ADCYAP1 H6PD GPX4 LDLR
CEACAM1 PCSK2 LIPC F3 TEAD2 NPPA IL1B MGAM RBP4 APOE CAT PROP1 AMY2A FOXA2 SPATA21 SGK1 NTS CYP2C8 TF FGD1 GCDH ETFB FOXO6 NAMPT FADS1
TAP1 MPV17 CFD ACAT1 APOC3 PHKA2 PITPNA SERPINA6 CETP STAT3 ACAA2 ALDOC PIK3R2 MTTP SCARB1 MLXIPL SCARB2 PFKFB3 FOXA3 ACAD9 NPY5R CCKAR ALLC PLGLA STAR
TCF7 CHKB SLC27A1 FABP2 UQCC3 EIF4EBP1 GART SLC5A10 VCAM1 FABP4 GSK3B HESX1 CYP7A1 CREB1 LHX3 CS NR3C2 CRHR1 POU1F1 GAD2 HSD11B1 LRRC4C GHRHR CRHR2 SELE
CSN1S1 NR0B1 RRAGA STX8 FNTA PPP1R3F CPT1C PRSS21 SERPINA12 JUN TCF7L2 GFM1 AKR1B1 PLTP NGF IGLV1-47 CCL2 GBE1 BDNF GYS1 SERPINC1 LPA PER3 RANBP3 HTR1A
AGPAT2 HIF1A DDC HADHB KNG1 ALDOA IL1A MCHR1 UCN3 BGLAP PDE3B FTH1 FTL GPR26 PTEN SLC5A4 EPHA5 EGR1 AFP SIRT6 CNOT2 XBP1 TLCD4 SLC30A3 NEIL3
HMX1 CGA ADRB2 TGFB1 GAPT TXNIP POLG ELOVL6 LMNA GGPS1 SCLY MBOAT4 PIK3C2A TLR4 LRBA NR1H4 MGP STXBP4 GAPDH NRK F9 CASP3 SGK3 HMGCS2 TAT
SLC22A2 IGFBP6 GBP3 SLC8B1 SLC37A3 OGDH SPTA1 CKAP5 NTF3 ATL1 MARCKS PRODH ME2 IGLV5-52 USH1C IGFBP4 ANGPTL4 SCAMP3 SIRT4 ME1 USF1 GRM1 FADS2 CTXN3 BSCL2
IGLV3-21 MDH2 ITLN1 ACACA MDH1 MEX3D SLC6A15 SIM1 ACOX2 AVPR1B PGM1 HINT2 RPS6 ZFR CYTL1 GLS ME3 ADORA1 SIK3 NDUFS4 NEIL1 CGRRF1 AGPAT1 SRI TXLNG
MEGF6 GRIP1 SCG5 SDS IGLL5 HCN3 PPARGC1B ETFA SREBF2 CRAT HACL2 MGRN1 GNG7 ADGRV1 FBP2 GHDC SIRT1 CA1 ACACB RAPGEF4 PAEP PAQR7 FOCAD GCSAM CPE
TTC19 OGT SMR3A PDK2 MMD FXYD2 SLC2A11 UQCRB NR0B2 SLC17A6 OPRM1 CA4 SLC10A2 TPTE TLK2 WWOX

Set: endocrine pancreas disease
